hydrophthalmos
Xenopus laevis, Alliance of Genome Resources disease annotations

A primary congenital glaucoma characterized by early onset glaucoma in one or both eyes with elevated intraocular pressure and increased corneal diameter and has symptom early vision loss, increased corneal diameter, and increased corneal thickness. Hydrophthalmus is caused by congenital defects of the trabecular meshwork and anterior chamber angle that block aqueous outflow and raises intraocular pressure, leading to optic nerve atrophy and early vision loss.

Identifier: DOID:11212
Parent terms: is a primary congenital glaucoma; is a open-angle glaucoma; is a Infant, Newborn, Diseases; is a Eye Abnormalities
Child terms with annotated genes: buphthalmos (2)
Evidence codes: IEA electronic annotation

Associated genes (2):
- cyp1b1.L (cytochrome P450 family 1 subfamily B member 1 L homeolog): implicated via orthology, IEA based on CYP1B1 (Hsa)
- cyp1b1.S (cytochrome P450 family 1 subfamily B member 1 S homeolog): implicated via orthology, IEA based on CYP1B1 (Hsa)
